Organism: Homo sapiens
Source: Harmonizome dataset Pathway Commons Protein-Protein Interactions
Set type: interacting protein
Association: protein-protein associations from low-throughput or high-throughput protein-protein interaction data
Measurement: association by data aggregation

Genes (256):
AKAP8L, PES1, ACSL3, DNAJB6, SF3B2, F7, PFDN6, DNAJA2, PML, OBI1, USP10, DNAJA3, MOB1B, FBF1, NDUFA10, DOCK7, HADHA, THRAP3, YARS2, MED24, TRIM41, NUP85, RCN1, SHCBP1, AIP,
MTMR3, UBC, ANKRD44, DNAJA1, PPP6R2, GEMIN2, ATG2B, PFDN2, SLC39A7, TUBB6, ADNP, CETN2, ERLIN2, IGF2BP3, POLR2B, PPP5C, NOTCH2, MLF2, HSD17B12, DNAJC11, IKZF1, YBX2, RAD21, NUP153, PPP6R3,
HSPA4, MCCC2, PTPN14, SMC1A, RASSF8, LATS1, RUNX1, DOCK8, TTF2, BCLAF1, CCT4, NUDC, PNN, BAG2, USP44, H3C2, MYCBP2, KRI1, DICER1, SHPRH, IPO9, WDR74, HDAC11, RBM12B-AS1, ZFR,
PPM1G, DNAAF10, IPO11, RCOR2, SRRM2, STK3, IPO7, LATS2, NFKBIE, MAIP1, SUGT1, DPCD, UBR5, SF3A1, TBK1, RPN1, C2CD5, PPP6C, TIPRL, CAD, SNX18, GCN1, RASSF2, KRR1, CETN1,
EPS8, STK38L, USP49, MAGED1, CCT3, PDCD11, HUWE1, PPP1R9A, SRPRA, ECH1, ACIN1, SRPRB, MDN1, RBM22, AGPS, FBXW11, BDH1, TTC27, IKBKE, NOTCH1, IGBP1, PRPF6, SKP1, NUP98, YLPM1,
GEMIN4, UTP14A, PRKDC, WDR33, DNAJB1, CNOT1, NFATC4, DDX27, PFDN5, MSH6, WDR36, SAV1, ZNF326, AURKA, MAP4K4, SOX2, NOP2, CALU, CETN3, AGO1, BAZ1B, SON, TBKBP1, AIFM1, CEP192,
CACYBP, ANKRD52, YBX3, PAXBP1, WRNIP1, CNOT10, STK4, HHIP, POLR2A, RELA, PRKACA, MOB2, KDM1A, XAB2, SYNE2, ACAD11, LRPPRC, EGFR, ATP2A3, HADHB, PPAN, RUVBL2, ELP1, SNW1, BRCA1,
DST, ENTR1, ABRAXAS2, MCM6, NFKB2, RCN2, NUP93, CRLF3, GCFC2, CUL1, UTP6, UTP4, DNAJB2, DNTTIP2, HEATR1, SH3GLB2, H1-10, RBM28, STAG1, PHIP, NUP133, SMC4, RB1, TFIP11, DNAJB11,
LRCH3, DDX20, ACACB, PPP1R9B, DOCK6, MOB1A, CPT1A, HECTD1, PLEKHG1, SGPL1, HJURP, ANKRD28, NOP56, LRCH1, NRF1, RBM34, SMN2, LRCH2, ZMYM2, KNTC1, HACL2, DKC1, EBNA1BP2, REL, FKBP5,
GTF3C4, IK, RBM14, ETV5, RASSF5, STIP1, ATAD2, COPA, CLPB, RIF1, AMOT, SEC16A, FAM193A, SHKBP1, UTP18, ALDH3A2, PDCD2, AKAP8, ARHGEF2, PLK1, TTC1, SMC3, NEK4, ANKHD1, MED14,
CHUK, RRP12, SLC25A42, SH3GL2, APC, CEBPZ

Gene list: PPP6R1
protein phosphatase 6, regulatory subunit 1. Protein phosphatase regulatory subunits, such as SAPS1, modulate the activity of protein phosphatase catalytic subunits by restricting substrate specificity, recruiting substrates, and determining the intracellular localization of the holoenzyme. SAPS1 is a regulatory subunit for the protein phosphatase-6 catalytic subunit (PPP6C; MIM 612725) (Stefansson and Brautigan, 2006 [PubMed 16769727]).[supplied by OMIM, Nov 2010] (NCBI Entrez Gene Database, 22870)
Link: http://www.ncbi.nlm.nih.gov/gene/22870
